Disease: Retinal Dystrophies
Species: Homo sapiens
Database: DisGeNET, curated associations
UMLS: C0854723
Class: Disease or Syndrome

Associated genes (8):
- RPE65 (retinoid isomerohydrolase RPE65): score 0.50; CTD; 1 papers
- RPGR (retinitis pigmentosa GTPase regulator): score 0.46; CTD; 1 papers
- RDH12 (retinol dehydrogenase 12): score 0.46; CTD; 1 papers
- RPGRIP1 (RPGR interacting protein 1): score 0.42; CTD; 1 papers
- OTX2 (orthodenticle homeobox 2): score 0.41; GENOMICS_ENGLAND; 0 papers
- PRPS1 (phosphoribosyl pyrophosphate synthetase 1): score 0.40; GENOMICS_ENGLAND; 1 papers
- FUT5 (fucosyltransferase 5): score 0.30; GENOMICS_ENGLAND; 1 papers
- PODNL1 (podocan like 1): score 0.30; GENOMICS_ENGLAND; 1 papers
